Organism: Homo sapiens
Source: miEAA, MNDR precursor

microRNAs (12):
- hsa-mir-1184-1
- hsa-mir-124-2
- hsa-mir-124-3
- hsa-mir-151a
- hsa-mir-1972-1
- hsa-mir-203a
- hsa-mir-371a
- hsa-mir-451a
- hsa-mir-486-1
- hsa-mir-509-1
- hsa-mir-663a
- hsa-mir-664a

microRNA set: Colitis Ulcerative
